Gene list: Propionic acidemia
Species: Homo sapiens
Database: Enrichr library Rare Diseases AutoRIF Gene Lists
Set type: genes associated with a disease
Resource: https://amp.pharm.mssm.edu/geneshot/

Genes (85):
ABO, AGA, ALK, AQP1, AQP2, ASL, BAD, BCKDHA, BCKDHB, BCL11A, BID, BNIP3, C2, C3, C5, C9, CA2, CA3, CARS1, CBL, CBLB, CBLC, CD19, CDKL5, CIT,
COG6, CPT2, CTNS, EGFR, ENDOU, EPO, FGF21, G6PD, GALE, GFAP, GLDC, GPX1, HP, IGF1, INA, INS, KCNE1, KCNH2, KCNQ1, KLF4, KY, MADD, MARCO, MCC, MCEE,
MGA, MMAA, MMAB, MMACHC, MMUT, MTOR, MYC, NAGS, NFU1, NOS1, NOTO, OGG1, OTC, PCCA, PCCB, PGD, PNP, PTS, RELA, REN, SCO2, SMS, SOX2, SOX6, SP1,
STAT3, STS, TAT, TERT, TGFB1, TLE5, TTR, UMOD, VIP, VIT
